Organism: Rattus norvegicus
Source: miEAA, GO Annotations indirect mature

microRNAs (1):
- rno-miR-139-5p

microRNA set: positive regulation of cytokine-mediated signaling pathway (GO:0001961)
